chemoattractant activity
Macaca mulatta, Gene Ontology annotations

Providing the environmental signal that initiates the directed movement of a motile cell or organism towards a higher concentration of that signal.

Identifier: GO:0042056
Parent terms: is a receptor ligand activity
Child terms with annotated genes: chemoattractant activity involved in axon guidance (1)
Aspect: molecular function
Evidence codes: IBA biological aspect of ancestor; IEA electronic annotation; ISS sequence or structural similarity

Genes annotated directly (1):
- CCL3 (chemokine (C-C motif) ligand 3): enables, ISS

Genes annotated directly: enables, IEA (16):
S100A4 PDGFB BMP4 FGF7 ALKBH1 CXCL17 NTF3 COLEC10 CCL15 CCL16 CXCL10 CCL5 HGF HMGB2 LGALS3 CX3CL1

Genes annotated directly: enables, IBA (11):
LOC707363, PGF, DEFB114, LOC693962, LOC694235, LOC114680396, LOC114675435, VEGFB, DEFB4, LOC114676064, DEFB130B

Genes annotated directly: enables, IBA; IEA (5):
VEGFC, FGF10, SCG2, VEGFA, VEGFD

Further genes annotated to more specific terms (1):
WNT5A
